# PHAGOPHORE ASSEMBLY SITE

Organism: Homo sapiens
Source: Enrichr library COMPARTMENTS Curated 2025
Set type: proteins located in a subcellular compartment
Resource: https://compartments.jensenlab.org/Search

Genes (32):
WIPI2, BCAS3, ATG2A, NBR1, ATG3, RB1CC1, ATG13, ULK2, ATG14, ATG12, ULK3, WIPI1, STX12, ZFYVE1, ATG16L1, SNX30, BECN1, SNX7, ILRUN, RAB1B, WDR45, PIK3C3, ATG16L2, ATG5, ATG9A,
ATG9B, BECN2, ATG2B, ULK1, ATG7, WDR45B, ATG101
